Organism: Mus musculus
Source: DIANA-TarBase v9

Targets supported by HITS-CLIP (9):
Ahcyl2, Cd200r1, Cpsf6, Dgkd, F2rl2, Hjurp, Sash3, Thap12, Vcp

microRNA: rco-miR171f
